abnormal kidney pyramid morphology
Mus musculus, Mouse Genome Informatics, Mammalian Phenotype annotations of single-gene genotypes

any structural anomaly of the conical mass of tissue, containing part of the secreting and collecting tubules, whose base faces the renal cortex

Identifier: MP:0004192
Synonyms: abnormal malpighian pyramid morphology; abnormal medullary pyramid morphology
Parent terms: is a abnormal kidney medulla morphology
Child terms with annotated genes: small inner medullary pyramid (2); abnormal kidney papilla morphology (18)

Genes whose perturbation gives this phenotype (1):
- Aqp2 (aquaporin 2): Aqp2<cph>/Aqp2<cph> PMID:3184310

Further genes annotated to more specific terms (18):
Ace, Adamts1, Agt, Cdkn1c, Col4a1, Crim1, Esrrg, Fgf7, Fstl1, Id2, Lepr, Mmp14, Mmp17, Nfat5, Ptgs2, Ren1, Slc12a1, Umod
